Organism: Gallus gallus
Source: Gene Ontology annotations
Aspect: biological process
Evidence codes: IBA biological aspect of ancestor; IEA electronic annotation; ISS sequence or structural similarity

Genes annotated directly (4):
- MARVELD2 (MARVEL domain containing 2): involved in, IBA; IEA
- POF1B (premature ovarian failure, 1B): involved in, IBA; IEA
- SLC39A9 (solute carrier family 39 member 9): involved in, ISS
- TBCD (tubulin folding cofactor D): involved in, IBA; ISS

Genes annotated directly: involved in, IEA (10):
ECT2, CDH5, PAK2, PECAM1, OCLN, DLG1, MARVELD3, GRHL2, MICALL2, MPP7

GO term: bicellular tight junction assembly
The aggregation, arrangement and bonding together of a set of components to form a tight junction, an occluding cell-cell junction that is composed of a branching network of sealing strands that completely encircles the apical end of each cell in an epithelial sheet.
Identifier: GO:0070830
Synonyms: tight junction formation
Parent terms: is a tight junction assembly; part of apical junction assembly
